Organism: Danio rerio
Source: ZFIN single-gene phenotypes, by affected structure or process
Aspect: biological process

Genes whose perturbation gives this phenotype (1):
- hand2 (heart and neural crest derivatives expressed 2): (disrupted) WT + MO2-hand2 ZDB-PUB-080429-9

Further genes annotated to more specific terms (2):
bmp2b mab21l2

Phenotype: smooth muscle cell differentiation
The process in which a relatively unspecialized cell acquires specialized features of a smooth muscle cell; smooth muscle lacks transverse striations in its constituent fibers and are almost always involuntary.
Identifier: GO:0051145
Synonyms: nonstriated muscle cell differentiation
Parent terms: is a muscle cell differentiation
Child terms with annotated genes: enteric smooth muscle cell differentiation (2)
